abnormal leukocyte count
Homo sapiens, Harmonizome dataset GWASdb SNP-Phenotype Associations

Number of leukocytes per volume of blood beyond normal limits. (Human Phenotype Ontology, HP_0011893)

Link: http://jjwanglab.org/gwasdb/gwasdb2/gwasdb2/go_trait/HP:0011893
Set type: phenotype
Association: gene-phenotype associations by manual GWAS curation
Measurement: genetic association by data aggregation from genome-wide association and other genetic association studies

Genes (409):
ITGA4 IRF8 CSMD1 MCPH1 PDZD2 GPC6 FGD6 TNFRSF1A ARHGAP44 EBF1 PTGR1 RBFOX1 DAB2IP LRRC8B PRTG GPC5 SLC13A1 SPEF2 MATN2 ESRRG PAX5 PDE4D ZNF536 ALPK1 SCARA5
HIGD1C ALPK3 LRIG1 HS3ST2 ULK3 FTCDNL1 ARHGAP18 FLNB ADAMTS18 OSBP2 LOC100129620 CRYL1 WLS GAS7 ATP6V1G3 CDC42BPA DENND1C VAV3 ERGIC1 KAZN NCOR2 CHODL ALPL MACC1 AKNAD1
GRM7 ANK3 TOM1 PRKN CNTNAP2 CNTNAP5 CASC15 MIR100HG EIF3L PCSK6 CTNNA2 ADAM23 LHPP PLCG2 ASTN2 LDLRAD3 CSGALNACT2 PTBP3 ZNF486 MARCHF1 DACH1 C12orf42 SYN3 ARHGEF28 MTAP
SHLD1 TNS1 BMPER TMEM131L RDH10 C13orf42 VEPH1 MAPK4 GPR158 ARMC9 DOK6 TACR3 CCSER1 BEST3 COL4A2 SLIT3 CELF3 KCNMB2 LARGE1 POLE4 UTP6 SPTLC3 SPAG16 RBMS1 TEX2
ZNF365 TRHDE TRPV4 ARB2A RASSF5 SPATA13 TECPR1 CDH4 GAS2 AGBL4 LOC100287651 ACOXL ME3 TMCO4 C9orf153 ERC1 SLC30A6 PTPRE NLRC4 THSD4 TNS3 AGAP1 PRKCZ NAV1 IKZF1
PAIP2B MSH3 INTS3 RD3 ATF3 PTPRD RABGAP1L TEKTL1 LCP1 IL4I1 ZNF473 ABCA10 FOXJ3 RNF220 INSC CDH13 SORBS2 ITGAL SLC8A1 SMOC2 CSMD2 WWOX GPX6 SNX7 ESR1
ZNF91 ITGB5 RASGEF1A CCDC3 ZDHHC2 ARHGEF10 FHDC1 LOC100128988 ZFP3 XYLT1 SHCBP1 DLG2 FOXN3 SFMBT2 IRAK2 EYS NCKAP5 BSPRY LINC01551 TRPV2 OR52E4 LRRC4C PCDH15 CDHR2 FSTL5
IQGAP2 CENPO CLDN10 COL14A1 MB21D2 CELF4 NUP62 N4BP1 ANKIB1 TMEM221 ROBO2 NKAIN2 PPP2R2B KCNH6 CA10 DNMT3A KHDRBS3 ABCC3 ARHGAP15 PREX2 XPO4 MICU1 MDN1 ALPK2 THSD7A
PCDH9 RGS22 UNC13C RTN4RL1 EIF4E3 CRIM1 BCAS3 AAA1 PCP4 SNRNP70 TMEM132C THRB AKAP9 DIAPH3 LRRC66 ASB2 SHISA9 SCAMP2 LOC339166 NRROS LAMA2 KCNQ5 ARHGEF18 GPX5 IFI44L
PPAT NHERF1 VWF GFRA1 ACTR3 TYR PRMT8 PLCB1 STXBP5 TNFRSF18 ATF5 FAM162A DIRC3 NAV2 ASIC2 MCOLN2 SLC29A1 CPQ CDCA7L COX7B2 TACR1 TAF1B PTPRN2 CHMP2B TNRC18
BRD2 DCC RGSL1 VRK3 C10orf90 TRAPPC8 EPS8L2 PKHD1 DLGAP1 PLEKHD1 EPHA4 SOX2-OT WDFY4 C9orf72 PREP FGF1 NUP93 LINC02389 DGKH KAT6B TBC1D22A ADGRA2 COPZ1 LBP MAML2
FGD4 DDAH1 TENM2 CPA6 SGCZ CTIF PRUNE2 NAT9 HS6ST3 GRIK2 TMPRSS4 RBFOX3 KCNB2 WNT7A CSF1R ABCG1 TRPM8 AKAP6 ZNF582 MYRIP LOC100128554 NALF1 KYNU MTPAP ZNF608
ADCY10 MMP14 MRPL14 TAF8 ATXN3 RASGRP1 STPG4 EOGT AKAP13 RAMP1 MDH1 TNR PKN2 GABRB3 PPP2R2C GRK5 RDX LIPC ANO2 RORC PDGFC CBY2 DSCAM ANKFN1 GNA14
ARID1B LOC729950 RBFOX2 KIAA0825 BTRC CRBN HECW1 NTRK3 PHF24 NTM DISC1 HK1 SETX GFRA2 RFX2 DNAH5 SORCS2 SDK2 PREPL SAXO1 JAKMIP1 RPGRIP1 FCAMR DNAH14 PKN1
GABRA4 CRHR1 MPI FAM219B FAM13C CADPS LOC284395 MORN1 SLC39A11 LRP1B RIMBP2 DENND1A SGCB ARHGAP17 NRDC PLEKHA8P1 USH2A FOXH1 ZFTRAF1 BLK DPYD USP28 TRIM21 MCU PRTFDC1
PDE1C NRCAM WNT3 MYOM2 PEBP4 PPFIA2 GLT1D1 EFCAB13 TMEM229B PAFAH1B1 PLXDC2 GLRA3 ABCC4 NCOA4 TSPAN5 PSD3 DNMT3B C10orf88 PLSCR4 TNNT3 RCVRN UGT1A1 CPNE8 BMPR2 CNTN5
LPCAT1 EGFR KCNJ3 RORA DPEP1 SBF2 RMDN2 POU6F2 ATRN
